# Lgr5

Organism: Mus musculus
Source: miEAA, miRTarBase mature

microRNAs (8):
- mmu-miR-1896
- mmu-miR-3064-5p
- mmu-miR-3076-5p
- mmu-miR-3085-3p
- mmu-miR-3087-3p
- mmu-miR-3113-5p
- mmu-miR-3470a
- mmu-miR-501-5p
